# ZNF239 human tf ARCHS4 coexpression

Organism: Homo sapiens
Source: Enrichr library ARCHS4 TFs Coexp
Set type: genes whose expression correlates most with the named gene across public RNA-seq samples
Resource: http://amp.pharm.mssm.edu/archs4

Genes (299):
RP11-956A19.1, TERF1, EPHA5, PPP1R17, HAT1, CCT3, E2F7, PRDX1, RRP1B, MID1, TSR1, WDHD1, MSH6, LSM2, NME1, CENPQ, IMPDH2, ZNF721, SLC39A10, SNX27, TEX10, PHC1, RP5-1147A1.1, UNG, ZIC2,
ZNF121, DCAF13, ACVR2A, SLC5A6, RAD1, GPR161, NR6A1, TBC1D1, HAUS6, SNRNP40, LSM12, AASS, VRTN, ERCC6L, ZNF146, AK3P5, NFIB, NONO, FEN1, PSAT1, RP11-686G8.1, SALL4, PARP1, ERVMER34-1, GAS2L1P2,
CENPU, NOLC1, CENPO, UCMA, CCNC, EPRS1, DKC1, PPIL1, LHFPL1, PRDX3, SMC2, THOC1, NPM1, RAD54L, SRSF10, FOXH1, TTK, RP11-231P20.5, CHST10, BRD3, NAE1, CDC7, RFC4, C11orf58, ANKRD18CP,
HSPE1, SYT6, TMEM69, CXADR, JADE1, PCNA, KNOP1, POU5F1B, CENPK, GMNN, USP44, NETO2, PAPSS1, ORC5, NUF2, L1TD1, H2AZ1, QSER1, CCT8, SAAL1, CTPS1, HELLS, ZWINT, AEBP2, RO60,
RBM4, DCAF4L2, ZNF462, PRIMPOL, RTRAF, SALL3, FOXN2, PSMD14, TRPC5OS, TEX46, MAP10, MTHFD2, VRK1, GINS2, RP11-462D18.2, SAV1, XPO5, RUVBL1, FHOD3, SETBP1, COQ3, HIRIP3, TXLNG, DESI2, RBPMS2,
ACVR2B, PRMT6, RP11-579O24.1, ETNK1, NUP155, DPPA4, SKIL, CHEK1, TRIML2, RP11-317B7.2, EIF4A1P11, ZFP42, RRM1, PRPF40A, RP11-240B13.2, MORF4L1, CDC6, SNRPN, AK4, DNAJC2, B3GAT2, ZNF732, TBCCD1, CRIPTO3, FAM86JP,
LUZP4, PAICS, PFDN4, DEPDC1B, TGIF2, ZNF253, IDH1, SMC3, BRIX1, OVOL2, SET, ZNF286A, KCNQ3, PRIM1, ZNF416, SUPT16H, HDAC2, MSH4, NUDT21, FARSB, HMGB3, ORC1, TARS1, DNA2, PLAC1,
FBXO5, RFC5, RFC3, PSMA4, MIS18A, SKA3, SURF2, PAK1IP1, R3HCC1L, LARP4, AC023908.1, ZNF883, CRIPTO, MTCO2P19, CCDC138, UCK2, HNRNPF, ZNF691, RRP15, MATR3, TAF1B, MAD2L1, SUMO1, HSPD1, LDHB,
CDCA5, TIMCC, NOL4L, NDUFAF5, RP11-956J14.2, KIF4A, FANCL, RP11-555K2.2, EEF1E1, MSH2, BARD1, CCT2, SLC16A1, SNRNP200, ZNF518B, FAM111B, NCOA5, MCM10, TGS1, ZMAT4, WDR35, HSP90AB1, BNIP3P17, TMEM9, SFRP1,
CCT4, CTC-359D24.3, NTAQ1, OMD, HHLA1, TTC27, SETP11, BEND3, RBBP8, CEP85, CCT6A, JPT2, PSMD12, MRPS6P2, CCT5, GPR22, PCLAF, SINHCAF, DHX33, NANOG, FKBP3, XRCC5, SGSM1, RNF182, NIFK,
SNRPA1, BUB1, RPS4Y1, NFIA, GGCT, GINS1, OIP5, UGP2, G3BP1, SAE1, RP11-569G9.7, NCAPH, GNL3, TIMELESS, IARS1, PRSS35, DPPA2, CHST4, SSBP1, AIMP2, CDC123, NASP, RAD51, PRDM14, PRICKLE1,
CNMD, TGIF1, SSB, RP11-262H14.5, RAN, CKS1B, TCP1, AGPAT5, RNASEH2A, VSTM5, VDAC2, ILF2, GART, TUBB, GLCE, ELOVL6, PSMB5, POLR3G, SMARCAD1, RCL1, CSE1L, DCP2, GATA4, CTB-2L9.1
